Organism: Saccharomyces cerevisiae
Source: YeastEnrichr library GO Biological Process 2018
Set type: genes annotated to a Gene Ontology biological process

Genes (9):
ZRT2 FET4 YKE4 MSC2 ZRG17 ZRT1 ATX2 COT1 ZRT3

Gene set: zinc II ion transport (GO:0006829)
